Signature: Parkinsons disease
Species: Mus musculus
Database: PTMsigDB
Category: disease-associated sites curated by PhosphoSitePlus

Proteins with sites that go up (6):
- Sh3glb1 (SH3-domain GRB2-like B1 (endophilin)): T145 up; PMID 21499257
- Xbp1 (X-box binding protein 1): S61 up; T48 up; PMID 34030589
- Apex1 (apurinic/apyrimidinic endonuclease 1): T232 up; PMID 20473298
- Snca (synuclein, alpha): S129 up; PMID 17360705, 35250825
- Mapt (microtubule-associated protein tau): S494 up; S554 up; T497 up; T504 up; S527 up; S688 up; S696 up; S714 up; S648 up; S701 up; PMID 21445308, 25394490
- Gsk3b (glycogen synthase kinase 3 beta): Y216 up; PMID 21445308

Proteins with sites that go down (2):
- Lrrk2 (leucine-rich repeat kinase 2): S910 down; S935 down; PMID 20642453
- Htra2 (HtrA serine peptidase 2): S400 down; PMID 21701498
